Organism: Caenorhabditis elegans
Source: Alliance of Genome Resources disease annotations
Evidence codes: IEA electronic annotation

Associated genes (6):
- nstp-3 (UDP-galactose transporter): implicated via orthology, IEA based on SLC35A2 (Hsa)
- nstp-5 (UDP-galactose transporter): implicated via orthology, IEA based on SLC35A2 (Hsa)
- nstp-6 (Nucleotide Sugar TransPorter family): implicated via orthology, IEA based on SLC35A2 (Hsa)
- nstp-7 (Nucleotide Sugar TransPorter family): implicated via orthology, IEA based on SLC35A2 (Hsa)
- nstp-8 (Nucleotide Sugar TransPorter family): implicated via orthology, IEA based on SLC35A2 (Hsa)
- srf-3 (UDP-galactose/UDP-N-acetylglucosamine transporter srf-3): implicated via orthology, IEA based on SLC35A2 (Hsa)

Disease: congenital disorder of glycosylation type IIm
A congenital disorder of glycosylation type II that is characterized by infantile onset seizures, hypsarrhythmia, hypotonia, and severe intellectual disability with lack of speech and that has material basis in X-linked dominant inheritance of hemizygous or heterozygous mutation in the SLC35A2 gene on chromosome Xp11.23.
Identifier: DOID:0070265
Synonyms: CDG2M; CDG IIm; CDGIIm; CDG syndrome type IIm; congenital disorder of glycosylation type 2M; DEE22
Parent terms: is a congenital disorder of glycosylation type II; is a early infantile epileptic encephalopathy; is a X-linked dominant disease; is a developmental and epileptic encephalopathy
